Transcription factor: RBPJL (recombination signal binding protein for immunoglobulin kappa J region like)
Species: Homo sapiens
Database: ChEA3 tissue library, retina
Content: genes co-expressed with the factor in samples of this tissue

Co-expressed genes (299):
OAS3, C10orf55, TTPAL, RBMS2, LAT2, CD37, STK10, TNFSF15, CASP8, ULBP1, IL4R, IRF1, WT1, TMEM63A, MYEOV, MEAK7, DFFA, ARHGAP29, YARS1, SATB2, ETV4, CXCL2, IL22RA1, ZNF716, ETS1,
ZFP64, RNF213, SLC25A37, MICB, TRIM7, UGT2B7, TNF, DIAPH1, RPA4, ITPR3, SLC1A5, CPNE2, UBASH3B, ECE1, TMEM40, NTAN1, BATF3, ADGRE5, RBMS2P1, MTCYBP32, DENND3, PSORS1C1, RP13-492C18.1, HELZ2, ADGRG6,
HNF1B, RP11-64D22.5, ADAT1, SP6, ITGB3, CLDN16, LAMB3, MAVS, NUGGC, ICOSLG, SLC23A3, CDK12, IFNAR2, APOBEC3D, URB1, APOBEC3B, ARHGAP31, SLCO2B1, SLC9A5, POU5F1, MOB3A, CBS, ZNFX1, RP11-758B24.1, EBI3,
FRMD8, PRKAG2, ETV6, CXorf38, CD40, TRPM4, MTND1P34, PLAU, SHC1, CT45A3, GPRC5D, STK4, TAPBP, GAPDHP39, RPL5P7, KLRC2, PRSS22, TYMP, BMS1P22, TAP2, AKR1B1, PLEK2, AC023283.1, RPEP4, STX11,
AFAP1L1, SLFN13, MYO19, SLC48A1, KCTD9P5, ALOX12, ERRFI1, FGD6, BAIAP2L1, PDGFB, ANKRD20A11P, OR2AT4, TINAGL1, TRIM25, SLX4, KLRC3, DUXAP9, CXCL1, KIAA1671, RP13-39P12.2, HOXD10, CLDN4, TRIM14, HOXD11, MYBL2,
RAD21L1, SRGAP1, SLC4A11, NFKB2, RBM22P3, RHEX, CH507-9B2.1, RPS6KA1, THSD4, GART, CTD-2372A4.1, PAX2, PLP2, SQOR, SLC6A16, RANGAP1, PDZK1IP1, CHAF1B, RP11-248E9.7, FKBP1A, TRIM38, TNFAIP2, TARS1, ADAP2, H2AB3,
TCF19, TLR2, ARHGEF5, APOBEC3F, TGFA, RP11-403I13.10, SLC9A2, WDR55, IER3, TIMD4, CCL20, SHH, GJC1, MICAL3, SAMD4A, ARHGAP8, LRRN4, OSMR, U51561.1, ICAM1, COX6CP1, DUXAP8, ZNF600, APOL1, PGAM1P7,
PAX9, HAVCR1, ACTL11P, IL17C, AHNAK, NDE1, C1QL4, RP11-182I10.1, NFKBIA, SMIM12, ZC3H18, ABTB2, GNL3L, NCOA3, RHEBL1, PAX8, COXFA4L3, RP11-391L3.5, KCNJ16, DGAT2, SPATS2, AL354822.1, IL10RB, IL31RA, BIRC3,
SPMAP2, SLC9A7, IL17RA, LSM3P5, SLC5A4, KIF18B, SMURF2, WNT7B, HCAR1, HAS3, ATP2C2, NLRP3P1, OR1N2, PFN1, AADACL2, AC013410.2, VWDE, ENDOU, VDR, DRC10, RAB3D, RBPMSLP, NDUFA9P1, STIL, APOBEC3G,
NR6A1, RP11-180P8.5, IRAK2, SFI1, ZC3H12A, ASCC1, TNFSF18, KLRC4, NF1P11, ZC3HAV1, MTMR12, DDX27, RP11-429A20.2, AC007919.19, ME2P1, RP5-1049G16.4, ARHGAP27, RELB, SERPINA6, MTHFD1L, PRKD1, SKA1, SECTM1, PHACTR4, ANO6,
TMEM54, RP6-191P20.3, TEX13B, LL22NC03-88E1.17, AC013444.1, CDH16, MORF4L1P5, OR2AT2P, YBX1P8, SBNO2, LIPC, MTHFD1, GCNT7, ABCC3, MIDEAS, CLDN1, BTF3P6, PPFIBP1, AC013410.1, MTG2, MYO1C, IGSF23, ARPC3P1, RIGI, CHST7,
RBMX2P2, PRXL2C, RP11-381O7.3, RP11-129B9.2, CDC25B, RP11-465B22.3, KLHDC4, RFWD3, NAP1L4P1, RAPGEF3, TTL, AC083855.5, GAPDHP49, ABC13-47488600E17.1, CRIP1, RP11-203M5.6, MARS1, RP11-292B8.2, SLC17A3, EFNA1, ESPL1, SLFN12, IL1A, SNX18P3
